QUININE ACID SULFATE
Homo sapiens, DSigDB

Evidence: PubChem bioassay activity

Targets (1):
- TDP1 (tyrosyl-DNA phosphodiesterase 1): Potency 16.3601 uM
